# Necrotizing Enterocolitis

Organism: Homo sapiens
Source: Enrichr library DisGeNET
Set type: genes associated with a disease
Resource: https://www.disgenet.org

Genes (62):
- IL1B (interleukin 1 beta)
- LTF (lactotransferrin)
- SOD2 (superoxide dismutase 2)
- SNAI3 (snail family transcriptional repressor 3)
- ASL (argininosuccinate lyase)
- EGF (epidermal growth factor)
- HSPA9 (heat shock protein family A (Hsp70) member 9)
- IKBKG (inhibitor of nuclear factor kappa B kinase regulatory subunit gamma)
- TNF (tumor necrosis factor)
- TUBB (tubulin beta class I)
- CD14 (CD14 molecule)
- CRYL1 (crystallin lambda 1)
- MMP3 (matrix metallopeptidase 3)
- ATG16L1 (autophagy related 16 like 1)
- CD40 (CD40 molecule)
- IL10RB (interleukin 10 receptor subunit beta)
- MAPK8 (mitogen-activated protein kinase 8)
- DEFB103B (defensin beta 103B)
- TLR6 (toll like receptor 6)
- DEFB4A (defensin beta 4A)
- TLR3 (toll like receptor 3)
- ENO1 (enolase 1)
- OAT (ornithine aminotransferase)
- IL10 (interleukin 10)
- PARP1 (poly(ADP-ribose) polymerase 1)
- IL17A (interleukin 17A)
- SIGIRR (single Ig and TIR domain containing)
- TJP1 (tight junction protein 1)
- MBL2 (mannose binding lectin 2)
- HGF (hepatocyte growth factor)
- LGALS2 (galectin 2)
- MUC2 (mucin 2, oligomeric mucus/gel-forming)
- DEFB4B (defensin beta 4B)
- CPS1 (carbamoyl-phosphate synthase 1)
- NOD2 (nucleotide binding oligomerization domain containing 2)
- TLR7 (toll like receptor 7)
- SORD (sorbitol dehydrogenase)
- NOS3 (nitric oxide synthase 3)
- ACADM (acyl-CoA dehydrogenase medium chain)
- DEFB103A (defensin beta 103A)
- TLR2 (toll like receptor 2)
- PTAFR (platelet activating factor receptor)
- IL23R (interleukin 23 receptor)
- TLR5 (toll like receptor 5)
- TLR4 (toll like receptor 4)
- EGFR (epidermal growth factor receptor)
- SLC10A2 (solute carrier family 10 member 2)
- TGFB2 (transforming growth factor beta 2)
- CD40LG (CD40 ligand)
- IL4R (interleukin 4 receptor)
- VEGFA (vascular endothelial growth factor A)
- MAP3K5 (mitogen-activated protein kinase kinase kinase 5)
- AKR1A1 (aldo-keto reductase family 1 member A1)
- HBEGF (heparin binding EGF like growth factor)
- TLR1 (toll like receptor 1)
- IL18 (interleukin 18)
- PARK7 (Parkinsonism associated deglycase)
- SMAD7 (SMAD family member 7)
- ALDH2 (aldehyde dehydrogenase 2 family member)
- TLR9 (toll like receptor 9)
- NOS2 (nitric oxide synthase 2)
- MIF (macrophage migration inhibitory factor)
